Cholesterol Biosynthesis WP1387
Danio rerio, FishEnrichr library WikiPathways 2018

Set type: genes taking part in a curated pathway

Genes (15):
- cyp51a1 (cytochrome P450 family 51 subfamily A member 1)
- dhcr7 (7-dehydrocholesterol reductase)
- fdft1 (farnesyl-diphosphate farnesyltransferase 1)
- fdps (farnesyl diphosphate synthase (farnesyl pyrophosphate synthetase, dimethylallyltranstransferase, geranyltranstransferase))
- hmgcra (3-hydroxy-3-methylglutaryl-CoA reductase a)
- hmgcs1 (3-hydroxy-3-methylglutaryl-CoA synthase 1 (soluble))
- idi1 (isopentenyl-diphosphate delta isomerase 1)
- lss (lanosterol synthase (2,3-oxidosqualene-lanosterol cyclase))
- msmo1 (methylsterol monooxygenase 1)
- mvda (mevalonate (diphospho) decarboxylase a)
- mvk (mevalonate kinase)
- nsdhl (NAD(P) dependent 3-beta-hydroxysteroid dehydrogenase NSDHL)
- pmvk (phosphomevalonate kinase)
- sc5d (sterol-C5-desaturase)
- sqlea (squalene epoxidase a)
